Gene set: abnormal male germ cell apoptosis
Species: Mus musculus (genes given as human orthologs)
Database: Harmonizome dataset MPO Gene-Phenotype Associations
Description: presence of male germs cells that undergo programmed cell death (Mammalian Phenotype Ontology, MP_0008280)
Link: http://www.informatics.jax.org/searches/Phat.cgi?id=MP:0008280
Set type: phenotype
Association: gene-phenotype associations from phenotyping studies of knockout mice
Measurement: association by various assays depending on phenotype

Genes (111):
- TP53 (tumor protein p53)
- RAD21L1 (RAD21 cohesin complex component like 1)
- SLC25A31 (solute carrier family 25 member 31)
- ALKBH5 (alkB homolog 5, RNA demethylase)
- TERB1 (telomere repeat binding bouquet formation protein 1)
- PRDX4 (peroxiredoxin 4)
- MCPH1 (microcephalin 1)
- SAFB (scaffold attachment factor B)
- BOLL (boule RNA binding protein)
- ELMO1 (engulfment and cell motility 1)
- HOXA11 (homeobox A11)
- EGR4 (early growth response 4)
- MEIG1 (meiosis/spermiogenesis associated 1)
- ZNF148 (zinc finger protein 148)
- FANCA (FA complementation group A)
- MAEL (maelstrom spermatogenic transposon silencer)
- RANBP1 (RAN binding protein 1)
- PLEKHA5 (pleckstrin homology domain containing A5)
- CPEB1 (cytoplasmic polyadenylation element binding protein 1)
- PSME4 (proteasome activator subunit 4)
- RARA (retinoic acid receptor alpha)
- ATAT1 (alpha tubulin acetyltransferase 1)
- EIF4G3 (eukaryotic translation initiation factor 4 gamma 3)
- AGO4 (argonaute RISC component 4)
- MYBL1 (MYB proto-oncogene like 1)
- HORMAD1 (HORMA domain containing 1)
- BAX (BCL2 associated X, apoptosis regulator)
- SYCP2 (synaptonemal complex protein 2)
- EXO1 (exonuclease 1)
- CCNA1 (cyclin A1)
- CDKN2D (cyclin dependent kinase inhibitor 2D)
- CD59 (CD59 molecule (CD59 blood group))
- TDRD5 (tudor domain containing 5)
- CTCFL (CCCTC-binding factor like)
- DDX4 (DEAD-box helicase 4)
- GOLGA3 (golgin A3)
- UBE2B (ubiquitin conjugating enzyme E2 B)
- PICK1 (protein interacting with PRKCA 1)
- PIWIL2 (piwi like RNA-mediated gene silencing 2)
- DMRTC2 (DMRT like family C2)
- MOV10L1 (Mov10 like RNA helicase 1)
- SPINK2 (serine peptidase inhibitor Kazal type 2)
- BMP8B (bone morphogenetic protein 8b)
- NR1H3 (nuclear receptor subfamily 1 group H member 3)
- LHB (luteinizing hormone subunit beta)
- EHD1 (EH domain containing 1)
- LHCGR (luteinizing hormone/choriogonadotropin receptor)
- TAS1R1 (taste 1 receptor member 1)
- ETV5 (ETS variant transcription factor 5)
- KIF18A (kinesin family member 18A)
- PEA15 (proliferation and apoptosis adaptor protein 15)
- CYP26B1 (cytochrome P450 family 26 subfamily B member 1)
- SIRT1 (sirtuin 1)
- TERT (telomerase reverse transcriptase)
- HSF2 (heat shock transcription factor 2)
- HSPA4 (heat shock protein family A (Hsp70) member 4)
- PLD6 (phospholipase D family member 6)
- CUL4A (cullin 4A)
- DDX25 (DEAD-box helicase 25)
- ZBTB16 (zinc finger and BTB domain containing 16)
- AHR (aryl hydrocarbon receptor)
- JMJD1C (jumonji domain containing 1C)
- MCM9 (minichromosome maintenance 9 homologous recombination repair factor)
- TDRD7 (tudor domain containing 7)
- TDRD6 (tudor domain containing 6)
- VASN (vasorin)
- DYNLT2 (dynein light chain Tctex-type 2)
- HORMAD2 (HORMA domain containing 2)
- DDR2 (discoidin domain receptor tyrosine kinase 2)
- CNOT7 (CCR4-NOT transcription complex subunit 7)
- TBPL1 (TATA-box binding protein like 1)
- PUM1 (pumilio RNA binding family member 1)
- YBX2 (Y-box binding protein 2)
- CIT (citron rho-interacting serine/threonine kinase)
- RANBP9 (RAN binding protein 9)
- CSNK2A2 (casein kinase 2 alpha 2)
- HIP1 (huntingtin interacting protein 1)
- GTSF1 (gametocyte specific factor 1)
- SYCE1 (synaptonemal complex central element protein 1)
- ADRM1 (ADRM1 26S proteasome ubiquitin receptor)
- PAPOLB (poly(A) polymerase beta)
- INSL6 (insulin like 6)
- TASP1 (taspase 1)
- MEIOB (meiosis specific with OB-fold)
- TERC (telomerase RNA component)
- NXF2 (nuclear RNA export factor 2)
- RBM5 (RNA binding motif protein 5)
- LIMK2 (LIM domain kinase 2)
- GTF2A1 (general transcription factor IIA subunit 1)
- TDRD9 (tudor domain containing 9)
- KDM3A (lysine demethylase 3A)
- ADRA1B (adrenoceptor alpha 1B)
- SLX4 (SLX4 structure-specific endonuclease subunit)
- CHTF18 (chromosome transmission fidelity factor 18)
- M1AP (meiosis 1 associated protein)
- SPAG16 (sperm associated antigen 16)
- BCL6 (BCL6 transcription repressor)
- MSH5 (mutS homolog 5)
- TDRD1 (tudor domain containing 1)
- SEPTIN12 (septin 12)
- BMP8A (bone morphogenetic protein 8a)
- HSP90AA1 (heat shock protein 90 alpha family class A member 1)
- SMC1B (structural maintenance of chromosomes 1B)
- MCM8 (minichromosome maintenance 8 homologous recombination repair factor)
- CYP19A1 (cytochrome P450 family 19 subfamily A member 1)
- PHF13 (PHD finger protein 13)
- TSN (translin)
- ZC3HC1 (zinc finger C3HC-type containing 1)
- EHD4 (EH domain containing 4)
- AR (androgen receptor)
- KDM4D (lysine demethylase 4D)
